Set: gpcrs
Species: Homo sapiens
Database: Harmonizome dataset GeneRIF Biological Term Annotations
Set type: biological term
Association: gene-biological term associations from literature-supported statements describing functions of genes
Measurement: association by literature curation

Genes (33):
- ADORA2B (adenosine A2b receptor)
- RAB6A (RAB6A, member RAS oncogene family)
- RRAS (RAS related)
- DLG4 (discs large MAGUK scaffold protein 4)
- BCL10 (BCL10 immune signaling adaptor)
- TAS2R1 (taste 2 receptor member 1)
- DTNBP1 (dystrobrevin binding protein 1)
- PLCG1 (phospholipase C gamma 1)
- EGFR (epidermal growth factor receptor)
- ADRB2 (adrenoceptor beta 2)
- GNA11 (G protein subunit alpha 11)
- RGS14 (regulator of G protein signaling 14)
- GNAI1 (G protein subunit alpha i1)
- TAS1R2 (taste 1 receptor member 2)
- ARF6 (ARF GTPase 6)
- GNAQ (G protein subunit alpha q)
- UCN (urocortin)
- GIT1 (GIT ArfGAP 1)
- ARRB2 (arrestin beta 2)
- GRK2 (G protein-coupled receptor kinase 2)
- FPR3 (formyl peptide receptor 3)
- RIC8A (RIC8 guanine nucleotide exchange factor A)
- HBG1 (hemoglobin subunit gamma 1)
- CRHR1 (corticotropin releasing hormone receptor 1)
- ENTPD1 (ectonucleoside triphosphate diphosphohydrolase 1)
- GPBAR1 (G protein-coupled bile acid receptor 1)
- RAPGEF3 (Rap guanine nucleotide exchange factor 3)
- ADCYAP1R1 (ADCYAP receptor type I)
- RAB2A (RAB2A, member RAS oncogene family)
- RPS6KB1 (ribosomal protein S6 kinase B1)
- HTR7 (5-hydroxytryptamine receptor 7)
- GPR65 (G protein-coupled receptor 65)
- TAS1R3 (taste 1 receptor member 3)
